Organism: Homo sapiens
Source: miEAA, NPInter precursor

microRNAs (4):
hsa-mir-1301 hsa-mir-150 hsa-mir-210 hsa-mir-3176

microRNA set: HMGCS1
